Nr4a3 (nuclear receptor subfamily 4, group A, member 3)
Mus musculus, RegNetwork

Targets (3):
- Mafk (Maf bZIP transcription factor K)
- Rorb (RAR-related orphan receptor beta)
- Mtf1 (metal response element binding transcription factor 1)
